FaDu
Homo sapiens, Enrichr library DepMap WG CRISPR Screens Broad CellLines 2019

Set type: genes whose CRISPR knockout reduces the fitness of a cancer cell line
Resource: https://depmap.org/

Genes (280):
CBLN1 FRG2C DPY30 ZER1 SAMD14 TSPAN18 CYB5R4 H2BC21 RBM27 CLPS TAF1A DUSP22 FADD OR10C1 PTDSS1 TMEM105 MCRS1 STX4 FSCN2 TWF1 MXRA7 ASH2L DNAJA1 CDC42SE1 NDUFA5
KEAP1 IREB2 CDC42EP2 RBM5 CSDE1 LCMT1 DCAF6 FAM219A YWHAZ RIF1 GNPNAT1 NXT1 NUP37 METTL24 H2BC15 MCRIP1 TFPT GRP C2orf68 LCE1E KMT2D TRIP12 TP63 NOTO YPEL1
C7orf25 LRFN4 HIPK1 BRD1 MRPL22 VPS4A NFKBIA TMED10 STRA13 NRBF2 NDUFB7 DMRTA2 CLK2 NCALD P3H1 GTF2I FLII KCNA10 OGFOD1 DPPA2 ASPHD2 RBM4 DDN SLC4A5 BRMS1
OR4C16 CD7 CENPP SNAP29 CRTC2 RFC1 CCIN CREBBP DDX39B HAPLN2 GPC2 SNRPA CST6 EIF2AK4 CDK12 SMAGP QRICH1 SOX15 GOLGA6L6 LAIR1 SMARCC1 MCM10 C1orf162 IL40 CYFIP1
SP2 APC NIPAL2 GATAD2A EGLN2 SREBF1 SGCE FLOT1 NOA1 ESRP2 GADD45GIP1 TIAL1 FDX2 ATP5PB NDUFAF7 ZNF771 OBP2A MAD2L1BP PLEC KCNJ4 REXO2 GPR61 NDUFB9 CTAGE9 PRCC
CRYBB3 TPTE2 ABCG1 TUBB4A CENPO JHY DOCK6 ARID3A CAMLG GID4 TBP SLC2A1 TMEM64 ASF1B USP6 AKR7A3 SEMA3F SORT1 GPHRA SEPHS1 WDR86 TRUB2 ALX4 LTB4R2 SNRPB2
TMEM97 TMEM127 ATP5F1A GPX2 NFATC2IP LTBP3 BTF3 ENY2 SLC35G6 HES2 GATA3 CCDC144NL RFX5 EAPP CSDC2 POM121C VPS72 PSAT1 SLC16A3 THEM5 COQ7 GABPB2 GRHL2 SYT15 MRPS18C
DHX29 PLEK IER3 KPNA6 EIF3J PGPEP1 MACROH2A2 RRAGA NLRP13 TESK1 GUCA2A ATP5PF MOGS SFR1 LIN54 TIPRL KHDRBS3 ATP5MG SPMIP6 RPP25L RAC3 GPI KMT5A INO80B BTAF1
USF1 DGCR8 SMARCA4 EP300 CEP97 H2BC18 DOK1 KRTAP10-1 ENPP2 SLX9 SOCS3 TRNP1 NAGLU SLC35C1 C1orf52 ECT2L ADAT3 USE1 ZNHIT1 SET CD2BP2 LYPD2 H3-5 GGT1 HSPA13
DNAJC13 FSAF1 NDUFS3 PGLS CAND1 ZC3H3 RFFL NISCH PYCR1 GOLGA6L10 CCNC PPME1 BAG2 SEC24A WDR54 C18ORF21 DNMT1 CHTF18 DPPA5 MRPL51 TRNAU1AP SLC71A1 TEF PRSS50 UCHL5
LCE3A XYLT2 HS6ST1 SMUG1 H3C1 ATP1B3 NDUFB3 OXA1L GTSE1 DCXR ASNS TAF12 GTPBP2 H3C11 OVGP1 SAMD4B OTUD6B SLC38A2 GPATCH8 LARP1 CD5 MRPL24 MT1G ACTR5 CD1D
FAM89B MT2A LPAR2 ZNF24 TSC2
